MAP3K15 (mitogen-activated protein kinase kinase kinase 15)
Homo sapiens, KEA3, HIPPIE library

Content: binding partners from HIPPIE

Interacting proteins (6):
- PRKAB2 (protein kinase AMP-activated non-catalytic subunit beta 2)
- CDC37 (cell division cycle 37, HSP90 cochaperone)
- HSP90AB1 (heat shock protein 90 alpha family class B member 1)
- RAB10 (RAB10, member RAS oncogene family)
- HSP90AA1 (heat shock protein 90 alpha family class A member 1)
- TNFSF13B (TNF superfamily member 13b)
